Organism: Gallus gallus
Source: Gene Ontology annotations
Aspect: biological process
Evidence codes: IEA electronic annotation

Genes annotated directly (1):
- SIX5 (SIX homeobox 5): involved in, IEA

Further genes annotated to more specific terms (3):
HDAC1, WDPCP, INTU

GO term: tongue development
The process whose specific outcome is the progression of the tongue over time, from its formation to the mature structure. The tongue is the movable, muscular organ on the floor of the mouth of most vertebrates, in many other mammals is the principal organ of taste, aids in the prehension of food, in swallowing, and in modifying the voice as in speech.
Identifier: GO:0043586
Parent terms: is a sensory organ development
Child terms with annotated genes: tongue morphogenesis (4); fungiform papilla development (2)
